Organism: Xenopus tropicalis
Source: Gene Ontology annotations
Aspect: cellular component
Evidence codes: IBA biological aspect of ancestor

Genes annotated directly (1):
- isy1 (ISY1 splicing factor homolog): part of, IBA

Further genes annotated to more specific terms (1):
prpf18

GO term: post-spliceosomal complex
A spliceosomal complex that is formed following the second splicing event and contains the spliced product, the excised intron, and three snRNPs, including U5.
Identifier: GO:0071020
Parent terms: is a spliceosomal complex
Child terms with annotated genes: U2-type post-spliceosomal complex (1)
